Organism: Saccharomyces cerevisiae S288C
Source: Gene Ontology annotations
Aspect: biological process
Evidence codes: IMP mutant phenotype

Genes annotated directly (2):
- CBF1 (Cbf1p): involved in, IMP PMID:17351075; IMP PMID:20935143
- DEP1 (Rpd3L histone deacetylase complex subunit DEP1): involved in, IMP PMID:8056324

GO term: positive regulation of inositol biosynthetic process
Any process that activates or increases the frequency, rate or extent of inositol biosynthetic process.
Identifier: GO:1900090
Synonyms: activation of inositol anabolism; activation of inositol biosynthesis; activation of inositol formation; activation of inositol synthesis; activation of vitamin Bh biosynthesis; activation of vitamin Bh biosynthetic process
Parent terms: is a regulation of inositol biosynthetic process; is a positive regulation of alcohol biosynthetic process
Regulates: positively regulates inositol biosynthetic process
